Organism: Homo sapiens
Source: miEAA, miRWalk GO mature

microRNAs (12):
hsa-let-7c-5p, hsa-miR-16-5p, hsa-miR-192-5p, hsa-miR-20a-5p, hsa-miR-215-5p, hsa-miR-221-3p, hsa-miR-24-3p, hsa-miR-331-3p, hsa-miR-424-5p, hsa-miR-501-5p, hsa-miR-615-3p, hsa-miR-766-3p

microRNA set: GO0071986 ragulator complex
